microRNA set: endodermal cell differentiation (GO:0035987)
Species: Mus musculus
Database: miEAA, GO Annotations indirect mature

microRNAs (39):
mmu-miR-214-3p, mmu-miR-195a-5p, mmu-miR-503-5p, mmu-miR-1907, mmu-miR-16-5p, mmu-miR-140-3p, mmu-miR-17-5p, mmu-miR-541-5p, mmu-miR-29b-1-5p, mmu-miR-466f-3p, mmu-miR-1906, mmu-miR-758-3p, mmu-miR-33-5p, mmu-miR-1190, mmu-miR-3971, mmu-miR-669m-3p, mmu-miR-1968-5p, mmu-miR-30a-5p, mmu-let-7a-5p, mmu-miR-324-3p, mmu-miR-761, mmu-miR-34b-5p, mmu-miR-883a-5p, mmu-miR-362-3p, mmu-miR-196a-5p,
mmu-miR-206-3p, mmu-miR-124-3p, mmu-miR-466n-3p, mmu-miR-466i-3p, mmu-miR-322-5p, mmu-miR-1264-3p, mmu-miR-497a-5p, mmu-miR-15b-5p, mmu-miR-669f-3p, mmu-miR-15a-5p, mmu-miR-467f, mmu-miR-1a-3p, mmu-miR-329-3p, mmu-miR-181a-5p
